Organism: Homo sapiens
Source: Enrichr library DepMap CRISPR GeneDependency CellLines 2023
Set type: genes whose CRISPR knockout reduces the fitness of a cancer cell line
Resource: https://depmap.org/

Genes (187):
ADAM11, AHCYL1, ALDOC, ALX3, AQP7, ARL4D, ASH2L, ATP5MC1, BARD1, BCAR1, BET1, BRD2, C17orf58, C1D, C9orf78, CA5A, CCDC144A, CCDC74A, CCDC74B, CCNE1, CDC25B, CDH2, CEP131, CFDP1, CHD8,
CHTOP, CIAO2A, CITED4, CLUH, CNN2, CNOT7, COIL, CSDE1, CTNNA1, DPY30, DROSHA, ELMO2, ELOF1, EPOP, FAHD2A, FERMT2, FIS1, FLII, FOXO3, GON4L, GPI, H2AC25, H2BC26, HEXIM1, HMGN1,
HNF1B, HUS1, IDH3A, IMMT, ITGAV, KCNJ9, KCTD10, KLF16, KLHL11, KMT5B, KRTAP4-3, KRTCAP2, LAMTOR4, LEMD2, LENG1, LENG8, LGALS9, LLPH, LMNA, LRRC37A3, LRRC37B, LSM12, MBTD1, MED10, MED7,
METTL17, MICOS10, MLX, MPP3, MPRIP, MRPL3, MSL1, MTF1, MXRA7, MYO1H, MZT2A, NAA35, NASP, NCKAP1, NDE1, NFE2L3, NFKBIE, NME2, NUP58, OR1E2, OR8I2, PAX8, PC, PCGF2, PDCD5,
PDCL, PGBDF, PHACTR4, PHF12, PIK3R4, PLEKHM1, PNISR, POLR1G, POLR3D, PPP6R3, PRCC, PRDM10, PRPF39, PRRC2A, PRUNE1, PSD4, PSMG1, PTK2, RABL2A, RANBP1, RDM1, RELA, RFC1, RGPD4, RHOT1,
RNF168, RNF40, RPP25L, RRP36, RSAD1, RTN3, SCNM1, SEPHS2, SFTA2, SLC20A1, SLC2A1, SLC39A10, SLC3A2, SMARCA4, SMPD4, SNRNP48, SOCS5, SOWAHC, SPAG5, SPAG9, SPATA31A7, SRRM2, STARD3, STARD7, STRIP1,
SUZ12, TACC3, TADA2A, TAF4, TBC1D28, TDP2, TGIF1, TLN1, TMEM127, TMEM41B, TMSB10, TOR2A, TRIM43, TSPYL5, TWF1, UBE2S, UBE2V1, UNC119, UNC50, USP18, UTP14A, VPS4A, VPS52, VPS54, VTI1B,
WAC, XYLT2, YPEL1, ZC3H13, ZC3H3, ZFAND5, ZFP36L1, ZFR, ZNF273, ZNF468, ZNF593, ZNHIT1

Gene list: OCI-C4P
